GO0031032 actomyosin structure organization
Mus musculus, miEAA, miRWalk GO mature

microRNAs (12):
- mmu-miR-340-5p
- mmu-miR-223-3p
- mmu-miR-451a
- mmu-miR-324-3p
- mmu-miR-17-5p
- mmu-miR-7b-5p
- mmu-miR-124-3p
- mmu-miR-9-5p
- mmu-miR-301b-3p
- mmu-miR-136-5p
- mmu-let-7b-5p
- mmu-miR-425-5p
